Organism: Caenorhabditis elegans
Source: Gene Ontology annotations
Aspect: biological process
Evidence codes: IDA direct assay

Genes annotated directly (1):
- agt-1 (Methylated-DNA--protein-cysteine methyltransferase): involved in, IDA PMID:11746760

GO term: DNA alkylation repair
The repair of alkylation damage in DNA, e.g. the removal of a non-physiological alkyl group from a nucleobase. This is usually mediated by DNA alkyltransferases.
Identifier: GO:0006307
Parent terms: is a DNA repair
